Organism: Escherichia coli K-12
Source: Gene Ontology annotations
Aspect: cellular component
Further genes annotated only to more specific terms: 324
Evidence codes: IBA biological aspect of ancestor; IDA direct assay; IEA electronic annotation

Genes annotated directly (5):
- fepA (ferric enterobactin outer membrane transporter): part of, IDA PMID:23798405
- cusB (copper/silver export system membrane fusion protein): is active in, IBA
- tonB (Ton complex subunit TonB): part of, IDA PMID:23798405
- mltF (membrane-bound lytic murein transglycosylase F): located in, IEA
- tolQ (Tol-Pal system protein TolQ): located in, IDA PMID:2651401

GO term: cell envelope
An envelope that surrounds a bacterial cell and includes the cytoplasmic membrane and everything external, encompassing the periplasmic space, cell wall, and outer membrane if present.
Identifier: GO:0030313
Parent terms: is a cellular anatomical structure
Child terms with annotated genes: Gram-negative-bacterium-type cell wall (10); cell outer membrane (127); outer membrane-bounded periplasmic space (205)
